Organism: Homo sapiens
Source: Harmonizome dataset HPO Gene-Disease Associations
Set type: phenotype
Association: gene-phenotype associations by mapping disease genes to disease phenotypes
Measurement: association by data aggregation

Genes (43):
- FUZ (fuzzy planar cell polarity protein)
- FLCN (folliculin)
- LMNA (lamin A/C)
- MT-ND1 (mitochondrially encoded NADH dehydrogenase 1)
- VANGL1 (VANGL planar cell polarity protein 1)
- SDHD (succinate dehydrogenase complex subunit D)
- MT-TS2 (mitochondrially encoded tRNA serine 2 (AGU/C))
- MT-CO2 (mitochondrially encoded cytochrome c oxidase II)
- MT-CO1 (mitochondrially encoded cytochrome c oxidase I)
- SDHB (succinate dehydrogenase complex iron sulfur subunit B)
- MT-TF (mitochondrially encoded tRNA phenylalanine)
- AKT1 (AKT serine/threonine kinase 1)
- CDKN1B (cyclin dependent kinase inhibitor 1B)
- VANGL2 (VANGL planar cell polarity protein 2)
- SDHC (succinate dehydrogenase complex subunit C)
- AP2S1 (adaptor related protein complex 2 subunit sigma 1)
- MT-TH (mitochondrially encoded tRNA histidine)
- MT-ND4 (mitochondrially encoded NADH dehydrogenase 4)
- CYP27A1 (cytochrome P450 family 27 subfamily A member 1)
- NR4A2 (nuclear receptor subfamily 4 group A member 2)
- ALX3 (ALX homeobox 3)
- ABCC6 (ATP binding cassette subfamily C member 6)
- LIPA (lipase A, lysosomal acid type)
- MT-TS1 (mitochondrially encoded tRNA serine 1 (UCN))
- PIK3CA (phosphatidylinositol-4,5-bisphosphate 3-kinase catalytic subunit alpha)
- MT-TP (mitochondrially encoded tRNA proline)
- KLLN (killin, p53 regulated DNA replication inhibitor)
- MT-TK (mitochondrially encoded tRNA lysine)
- MEN1 (menin 1)
- PTEN (phosphatase and tensin homolog)
- LEMD3 (LEM domain containing 3)
- APC (APC regulator of Wnt signaling pathway)
- CDKN2C (cyclin dependent kinase inhibitor 2C)
- MT-TW (mitochondrially encoded tRNA tryptophan)
- CDKN2B (cyclin dependent kinase inhibitor 2B)
- CDKN1A (cyclin dependent kinase inhibitor 1A)
- MT-ND6 (mitochondrially encoded NADH dehydrogenase 6)
- MT-ND5 (mitochondrially encoded NADH dehydrogenase 5)
- SPRED1 (sprouty related EVH1 domain containing 1)
- MT-TQ (mitochondrially encoded tRNA glutamine)
- MT-CO3 (mitochondrially encoded cytochrome c oxidase III)
- MT-TL1 (mitochondrially encoded tRNA leucine 1 (UUA/G))
- GNA11 (G protein subunit alpha 11)

Set: multiple lipomas
The presence of multiple lipomas (a type of benign tissue made of fatty tissue). (Human Phenotype Ontology, HP_0001012)
Link: http://compbio.charite.de/hpoweb/showterm?id=HP:0001012
